Organism: Arabidopsis thaliana
Source: Plant Cistrome DAP-seq (O'Malley et al. 2016)
Assay: DAP-seq on native, methylated leaf genomic DNA
Peaks: 501
Target rule: peak summit from 1,000 bp upstream to 200 bp downstream of the gene start

Genes with a peak near their start (155):
AT1G47497 AT1G14990 AT1G32920 AT1G72530 SARA1A AT2G42320 MPK3 AT4G04925 AT3G18190 PDIL5-1 TET4 AT5G02870 VHA-A3 AT3G04140 CIPK18 FIP2 HAP6 BSK10 ATRER1C1 AGP11 AT2G41760 AT3G10930 PGPS2 MED22B AT1G11640
AT1G04445 KUF1 AT3G26110 RPE AT2G43140 OPT4 HKL3 AT2G36130 AT5G27980 ABO5 AT5G55440 AT5G61412 AT2G25760 AT3G44950 AT3G50140 CINV1 LPA66 AT1G77940 AT1G62490 AT1G52342 OEP6 AT3G01920 AT3G58660 Tic20-I AT1G13350
GSL1 AT3G60410 AT2G01480 AT3G55070 AT1G06470 AT1G61920 PUP12 AT3G28330 AVA-P2 OFP12 ENODL16 PGL34 AT2G13440 MYB120 GLDH AT1G32290 SKOR WOX13 AT4G13720 AT1G04945 AT5G05240 PUM13 AT5G62200 SOX FBH2
AT3G04650 ABA2 scpl50 E2F3 ADSS GCL2 LHCB6 MIR864 GulLO1 U2.2 GIK AT1G12960 NHL3 DGR2 AT4G02760 MGT4 AT1G15830 AT1G04930 IDD5 AT4G03610 AT2G36300 AT5G01170 AT2G33690 AT1G15825 AT1G11630
AT1G72100 AT1G21670 AT1G74780 AT1G12030 FACE2 AT5G11980 AT1G74770 AT1G02710 AT2G07687 AT3G01060 AT3G19630 AT2G36970 AT2G45161 AT1G70630 AT2G39020 FAP1 GPP1 AT1G19470 AT3G23450 AT2G01023 DPA4 CCD7 AT3G18535 AT4G33660 AGP17
AT3G29300 AT5G11990 AT3G41979 AT4G15120 AT2G01010 AT2G30560 AT1G11850 AT2G27390 AT1G77405 AT2G22270 AT3G09630 PERK14 EMB2795 AT3G54630 ADS2 AGP6 NRPB7 AT5G19370 AT5G10340 AT3G45638 AT3G01705 RHL41 MBD9 LRS1 AT4G11870
AT1G05136 Phox4 AT4G21140 AT3G26115 AT3G14480

Regulon: AT3G57600 binding targets
Family: AP2EREBP
Product: Integrase-type DNA-binding superfamily protein
GEO sample: GSM1925028
